corticotropin-releasing hormone receptor activity (GO:0043404)
Mus musculus, miEAA, GO Annotations indirect mature

microRNAs (1):
- mmu-miR-24-3p
